46,XY sex reversal 3
Rattus norvegicus, Alliance of Genome Resources disease annotations

A 46 XY sex reversal characterized by an XY karyotype, phenotypically female genitalia and failure to develop secondary sexual characteristics at puberty including menstruation that has material basis in heterozygous mutation in the NR5A1 gene on chromosome 9q33.3.

Identifier: DOID:0111772
Synonyms: 46,XY Gonadal Dysgenesis, Complete or Partial, With or Without Adrenal Failure; 46,XY Sex Reversal, Partial or Complete, NR5A1-Related; DISORDER OF SEX DEVELOPMENT, 46,XY, NR5A1-RELATED; SRXY3; XY sex reversal, with or without adrenal failure
Parent terms: is a autosomal dominant disease; is a 46,XY complete gonadal dysgenesis
Evidence codes: IEA electronic annotation

Associated genes (1):
- Nr5a1 (nuclear receptor subfamily 5, group A, member 1): implicated via orthology, IEA based on NR5A1 (Hsa)
